Gene set: Medullary sponge kidney
Species: Homo sapiens
Database: Enrichr library Rare Diseases AutoRIF ARCHS4 Predictions
Set type: genes associated with a disease
Resource: https://amp.pharm.mssm.edu/geneshot/

Genes (200):
A2M ABCD1 ACADVL ACIN1 ACTN4 AGPAT3 AKT1 AKT1S1 ALDH4A1 ANAPC2 ANKRD52 ANO6 ANXA11 AP3D1 APH1A AQP2 ARFGAP1 ARHGEF10L ARHGEF11 ATN1 ATP13A1 ATP1A1 ATRN ATXN2L BAG6
BCAR1 C4A CAPN1 CAPNS1 CD81 CDC42BPB CDC42EP1 CDH16 CENPB CEP170B CERS2 CFB CHMP4B CHPF CHPF2 CIC CLCN7 CLCNKA CLPTM1 CLUH CNOT12 COL18A1 CTDSP1 CTNND1 CTSA
DAB2 DAB2IP DAG1 DNM2 DVL3 EIF4G1 EPAS1 EPHX1 EPS8L2 ERF ESRRA EXOC7 FBRS FLII FURIN GAA GAK GANAB GBF1 GRINA H6PD HDLBP HTT INF2 INPPL1
INTS1 ISY1-RAB43 ITGB5 KDM5C KHNYN KIAA2013 KIF1C KIFC3 LAMB1 LAMB2 LAMP1 LASP1 LENG8 LGALS3BP LRP1 LRP10 LRP5 LTBP3 LZTS2 MAFK MAN1B1 MAN2C1 MAPKAPK2 MGAT1 MGAT4B
MINK1 MOGS MST1 MST1L MYH9 MYO1C NAGLU NCOR2 NDST1 NECTIN2 NFE2L1 NIBAN2 NID1 NOMO1 NOMO2 NOP9 NPLOC4 NUCB1 NUMA1 OGDH OGFR P4HB PACSIN2 PCNX3 PCYT2
PGAP6 PHRF1 PIEZO1 PKD1P1 PLEKHM2 PLOD1 PLXNB2 PNPLA6 POR PPARD PPP1R12C PRKCSH PRR12 PRRC2A PTK7 PTPN23 RAB11FIP5 RP11-958N24.1 RRBP1 RUSF1 SBF1 SBNO2 SCAF1 SCRIB SDF4
SEC16A SEC61A1 SELENOP SEPTIN9 SH3PXD2A SKI SLC12A1 SLC12A4 SLC38A10 SLC39A14 SLC39A7 SLC4A2 SMG5 SNRNP70 SNX33 SORBS3 SPSB1 SRCAP STRN4 SUPT6H SURF4 SYMPK SZRD1 TAOK2 TBC1D9B
TFE3 TGOLN2 TJP2 TLN1 TM9SF4 TMBIM1 TMEM127 TMEM214 TMEM259 TMEM63B TNRC18 TNS2 TNS3 TPCN1 TRIP10 TSPAN9 TTYH3 UPF1 WDR1 WDR81 ZC3H7B ZDHHC5 ZMIZ2 ZNF865 ZSWIM8
